# HP_PEPTIC_ULCER

Organism: Homo sapiens
Source: MSigDB 2026.2.Hs, Human Phenotype Ontology

Peptic ulcer. The term peptic ulcer refers to acid peptic injury of the digestive tract, resulting in mucosal break reaching the submucosa. Peptic ulcers are usually located in the stomach or proximal duodenum, but they can also be found in the esophagus or Meckel's diverticulum. Infection with Helicobacter pylori and the use of non steroidal antiinflammatory drugs (NSAIDs) or aspirin are the main risk factors of both gastric and duodenal peptic ulcers. [https://orcid.org/0000-0002-0736-9199, PMID:28242110]

Members (36):
- AP2S1 (adaptor related protein complex 2 subunit sigma 1)
- ARID1B (AT-rich interaction domain 1B)
- ASXL1 (ASXL transcriptional regulator 1)
- BAZ1B (bromodomain adjacent to zinc finger domain 1B)
- BUD23 (BUD23 rRNA methyltransferase and ribosome maturation factor)
- CDC73 (cell division cycle 73)
- CDKN1B (cyclin dependent kinase inhibitor 1B)
- CDKN2B (cyclin dependent kinase inhibitor 2B)
- CISD2 (CDGSH iron sulfur domain 2)
- CLIP2 (CAP-Gly domain containing linker protein 2)
- DNAJC30 (DnaJ heat shock protein family (Hsp40) member C30)
- EIF4H (eukaryotic translation initiation factor 4H)
- ELN (elastin)
- FKBP6 (FKBP prolyl isomerase family member 6 (inactive))
- GNA11 (G protein subunit alpha 11)
- GTF2I (general transcription factor IIi)
- GTF2IRD1 (GTF2I repeat domain containing 1)
- GTF2IRD2 (GTF2I repeat domain containing 2)
- HPGD (15-hydroxyprostaglandin dehydrogenase)
- KIT (KIT proto-oncogene, receptor tyrosine kinase)
- LIMK1 (LIM domain kinase 1)
- MEN1 (menin 1)
- METTL27 (methyltransferase like 27)
- NCF1 (neutrophil cytosolic factor 1)
- PLA2G4A (phospholipase A2 group IVA)
- RAB32 (RAB32, member RAS oncogene family)
- RFC2 (replication factor C subunit 2)
- SLCO2A1 (solute carrier organic anion transporter family member 2A1)
- SRSF2 (serine and arginine rich splicing factor 2)
- STAT3 (signal transducer and activator of transcription 3)
- STX1A (syntaxin 1A)
- TBL2 (transducin beta like 2)
- TET2 (tet methylcytosine dioxygenase 2)
- TMEM270 (transmembrane protein 270)
- VPS37D (VPS37D subunit of ESCRT-I)
- WFS1 (wolframin ER transmembrane glycoprotein)

Exact source: HP:0004398
